# curly vibrissae

Organism: Mus musculus (genes given as human orthologs)
Source: Harmonizome dataset MPO Gene-Phenotype Associations
Set type: phenotype
Association: gene-phenotype associations from phenotyping studies of knockout mice
Measurement: association by various assays depending on phenotype

coiled or spiral shape of the stiff hairs that project from the face around the nose of most mammals, and which act as touch receptors (Mammalian Phenotype Ontology, MP_0001274)

Genes (21):
- ACD (ACD shelterin complex subunit and telomerase recruitment factor)
- ADAM17 (ADAM metallopeptidase domain 17)
- ATP7A (ATPase copper transporting alpha)
- ATP7B (ATPase copper transporting beta)
- C8orf44-SGK3 (C8orf44-SGK3 readthrough)
- CUX1 (cut like homeobox 1)
- EGFR (epidermal growth factor receptor)
- ETS2 (ETS proto-oncogene 2, transcription factor)
- FOXN1 (forkhead box N1)
- GATA3 (GATA binding protein 3)
- HR (HR lysine demethylase and nuclear receptor corepressor)
- KRT25 (keratin 25)
- KRT71 (keratin 71)
- MGRN1 (mahogunin ring finger 1)
- MOCS1 (molybdenum cofactor synthesis 1)
- MSX2 (msh homeobox 2)
- PRSS8 (serine protease 8)
- SP6 (Sp6 transcription factor)
- TGFA (transforming growth factor alpha)
- TGM3 (transglutaminase 3)
- TRPV3 (transient receptor potential cation channel subfamily V member 3)

Link: http://www.informatics.jax.org/searches/Phat.cgi?id=MP:0001274
